Organism: Homo sapiens
Source: Harmonizome dataset GeneRIF Biological Term Annotations
Set type: biological term
Association: gene-biological term associations from literature-supported statements describing functions of genes
Measurement: association by literature curation

Genes (75):
- ABCB1 (ATP binding cassette subfamily B member 1)
- ADRB2 (adrenoceptor beta 2)
- ALPL (alkaline phosphatase, biomineralization associated)
- APEX1 (apurinic/apyrimidinic endodeoxyribonuclease 1)
- APP (amyloid beta precursor protein)
- BAX (BCL2 associated X, apoptosis regulator)
- BCL2 (BCL2 apoptosis regulator)
- BCL2L11 (BCL2 like 11)
- BCR (BCR activator of RhoGEF and GTPase)
- BIRC5 (baculoviral IAP repeat containing 5)
- CA9 (carbonic anhydrase 9)
- CCKAR (cholecystokinin A receptor)
- CCN2 (cellular communication network factor 2)
- CD24 (CD24 molecule)
- CD44 (CD44 molecule (IN blood group))
- CYP2D6 (cytochrome P450 family 2 subfamily D member 6 (gene/pseudogene))
- CYP3A4 (cytochrome P450 family 3 subfamily A member 4)
- DBN1 (drebrin 1)
- F9 (coagulation factor IX)
- FASN (fatty acid synthase)
- FKBPL (FKBP prolyl isomerase like)
- FXN (frataxin)
- GADD45G (growth arrest and DNA damage inducible gamma)
- GJB2 (gap junction protein beta 2)
- HBG1 (hemoglobin subunit gamma 1)
- HSPA1A (heat shock protein family A (Hsp70) member 1A)
- HTT (huntingtin)
- HUWE1 (HECT, UBA and WWE domain containing E3 ubiquitin protein ligase 1)
- ICAM1 (intercellular adhesion molecule 1)
- IL12A (interleukin 12A)
- IL12B (interleukin 12B)
- IL23A (interleukin 23 subunit alpha)
- IL6 (interleukin 6)
- INS (insulin)
- ISCU (iron-sulfur cluster assembly enzyme)
- ITGAM (integrin subunit alpha M)
- ITGB2 (integrin subunit beta 2)
- ITGB4 (integrin subunit beta 4)
- JAK2 (Janus kinase 2)
- KCNH2 (potassium voltage-gated channel subfamily H member 2)
- KIF11 (kinesin family member 11)
- LAMC2 (laminin subunit gamma 2)
- LGALS2 (galectin 2)
- MALT1 (MALT1 paracaspase)
- MAP3K5 (mitogen-activated protein kinase kinase kinase 5)
- MAPK1 (mitogen-activated protein kinase 1)
- MAPT (microtubule associated protein tau)
- MCL1 (MCL1 apoptosis regulator, BCL2 family member)
- MIR155HG (MIR155 host gene)
- MIR21 (microRNA 21)
- MIR9-1 (microRNA 9-1)
- MITF (melanocyte inducing transcription factor)
- MPO (myeloperoxidase)
- MYC (MYC proto-oncogene, bHLH transcription factor)
- NEU3 (neuraminidase 3)
- NPPB (natriuretic peptide B)
- P2RY12 (purinergic receptor P2Y12)
- PLG (plasminogen)
- PPIA (peptidylprolyl isomerase A)
- PRDM12 (PR/SET domain 12)
- PRDX2 (peroxiredoxin 2)
- STAT3 (signal transducer and activator of transcription 3)
- TAS2R38 (taste 2 receptor member 38)
- THRSP (thyroid hormone responsive)
- TP53 (tumor protein p53)
- TSPO (translocator protein)
- TYMP (thymidine phosphorylase)
- TYR (tyrosinase)
- VAV1 (vav guanine nucleotide exchange factor 1)
- VEGFA (vascular endothelial growth factor A)
- VIPR1 (vasoactive intestinal peptide receptor 1)
- VIPR2 (vasoactive intestinal peptide receptor 2)
- WNT7A (Wnt family member 7A)
- ZMYM2 (zinc finger MYM-type containing 2)
- ZNF296 (zinc finger protein 296)

Gene list: derivative
